Organism: Candida parapsilosis CDC317
Source: Gene Ontology annotations
Aspect: cellular component
Evidence codes: IEA electronic annotation

Genes annotated directly (1):
- CPAR2_201100 (uncharacterized protein): located in, IEA

GO term: static microtubule bundle
A microtubule bundle that has a constant length, and in which microtubule sliding does not take place.
Identifier: GO:0099070
Parent terms: is a microtubule bundle
